Organism: Rattus norvegicus
Source: Gene Ontology annotations
Aspect: molecular function
Evidence codes: IBA biological aspect of ancestor; IEA electronic annotation; IPI physical interaction; ISO sequence orthology

Genes annotated directly (8):
- Rab10 (RAB10, member RAS oncogene family): enables, IPI with Myo5b PMID:23770993; IBA; ISO
- Rab3d (RAB3D, member RAS oncogene family): enables, IBA; IEA; ISO
- Gria1 (glutamate ionotropic receptor AMPA type subunit 1): enables, IPI with Myo5b PMID:16338934
- Fus (Fus RNA binding protein): enables, IPI with Myo5a PMID:19103256
- Rab3a (RAB3A, member RAS oncogene family): enables, IBA; ISO
- Rab3b (RAB3B, member RAS oncogene family): enables, IBA; ISO
- Taok1 (TAO kinase 1): enables, IPI with Myo5a PMID:24478457
- Rab3c (RAB3C, member RAS oncogene family): enables, IBA; ISO

Genes annotated directly: enables, ISO (7):
Mlph Npc1l1 Rab11b Rab14 Rab25 Rab6a Rab6b

Genes annotated directly: enables, IEA; ISO (4):
- Rab27b (RAB27B, member RAS oncogene family)
- Rab11a (RAB11a, member RAS oncogene family)
- Rab27a (RAB27A, member RAS oncogene family)
- Rab8a (RAB8A, member RAS oncogene family)

GO term: myosin V binding
Binding to a class V myosin; myosin V is a dimeric molecule involved in intracellular transport.
Identifier: GO:0031489
Parent terms: is a myosin binding
